Organism: Mus musculus
Source: miEAA, miRTarBase mature

microRNAs (1):
- mmu-miR-15a-5p

microRNA set: Slc6a11
